microRNA set: FSD2
Species: Homo sapiens
Database: miEAA, miRTarBase mature

microRNAs (26):
hsa-miR-5706, hsa-miR-924, hsa-miR-4708-5p, hsa-miR-4782-5p, hsa-miR-4309, hsa-miR-4677-3p, hsa-miR-3198, hsa-miR-27a-5p, hsa-miR-6514-5p, hsa-miR-4294, hsa-miR-6088, hsa-miR-8082, hsa-miR-4770, hsa-miR-516b-5p, hsa-miR-1289, hsa-miR-875-3p, hsa-miR-4775, hsa-miR-590-3p, hsa-miR-8055, hsa-miR-143-3p, hsa-miR-6128, hsa-miR-4534, hsa-miR-129-5p, hsa-miR-4679, hsa-miR-582-3p,
hsa-miR-1299
